# MP_INCREASED_PANCREATIC_ALPHA_CELL_MASS

Organism: Mus musculus
Source: MSigDB 2026.2.Mm, Mammalian Phenotype Ontology

greater total physical bulk or volume of a pancreatic alpha cell compared to the normal state

Members (5):
Gcgr, Gdf11, Pcsk2, Ripply3, Slc2a2

Exact source: MP:0030589
